ICA1 (Homo sapiens): relations recorded in MSigDB transcription factor motif sets

ICA1 has its expression controlled by ATF2; ATF3; ATF4; ATF6; CREB1; EBF2; FOXN1; GTF3A; LEF1; NKX2-1; PAX5; SP1; SPI1.